Organism: Homo sapiens
Source: Gene Ontology annotations
Aspect: cellular component
Evidence codes: NAS non-traceable author statement

Genes annotated directly (3):
- IL3 (interleukin 3): part of, NAS PMID:29374162
- CSF2RB: part of, NAS PMID:29374162
- IL3RA: part of, NAS PMID:29374162

GO term: interleukin-3 receptor complex
A protein complex that binds interleukin-3; comprises an alpha and a beta subunit. The alpha chain is specific to the interleukin-3 receptor, whereas the beta chain is shared with the receptors for granulocyte-macrophage colony-stimulating factor and interleukin-5.
Identifier: GO:0005894
Synonyms: IL-3 receptor complex
Parent terms: is a plasma membrane signaling receptor complex
